Disease: severe congenital nemaline myopathy
Species: Homo sapiens
Database: GenCC gene-disease validity submissions
Identifier: MONDO:0015735

Genes (5):
- ACTA1 (actin alpha 1, skeletal muscle): supportive (autosomal recessive, Orphanet)
- NEB (nebulin): supportive (autosomal recessive, Orphanet)
- LMOD3 (leiomodin 3): supportive (autosomal recessive, Orphanet) PMID:25250574
- KLHL40 (kelch like family member 40): supportive (autosomal recessive, Orphanet) PMID:23746549
- KLHL41 (kelch like family member 41): supportive (autosomal recessive, Orphanet) PMID:24268659
